Cell type: Follicular T cell, Undefined, Hodgkin Lymphoma
Species: Homo sapiens
Database: CellMarker 2.0
Cell Ontology: CL:0002038
Papers: PD-1, a follicular T-cell marker useful for recognizing nodular lymphocyte-predominant Hodgkin lymphoma. The American journal of surgical pathology 2008 (PMID 18594468)
Tissue: Undefined
Condition: Hodgkin Lymphoma

Marker genes (1):
- PDCD1 (programmed cell death 1): reported as PD-1; experiment (PMID 18594468)
